Relations of Homo sapiens RGS5 in curated interaction databases, through Pathway Commons

RGS5 interacts with ADO (IntAct) [PMID 31273118]; ADRB2 (BioGRID) [PMID 24561123]; APP (BioGRID) [PMID 21832049]; CST8 (BioGRID) [PMID 33961781]; GNAI1 (BioGRID) [PMID 11253162]; GNAI2 (BioGRID/HPRD) [PMID 9079700, 11253162]; GNAI3 (BioGRID/HPRD) [PMID 9079700, 11253162]; GNAO1 (BioGRID/HPRD) [PMID 9079700, 11253162]; GNAQ (BioGRID/HPRD) [PMID 11253162]; MEOX2 (BioGRID) [PMID 32296183]; OMP (BioGRID) [PMID 33961781]; PCNA (IntAct) [PMID 26030842]; RPP25L (BioGRID) [PMID 33961781].